Organism: Homo sapiens
Source: Enrichr library Rare Diseases GeneRIF Gene Lists
Set type: genes associated with a disease
Resource: https://www.ncbi.nlm.nih.gov/gene/about-generif

Genes (11):
ACD, NDC1, TRAPPC11, NUP62, XRCC1, STAR, AAAS, CYP11B1, FTH1, NNT, GMPPA

Gene list: Triple A syndrome
